# establishment or maintenance of cell polarity

Organism: Candida tropicalis MYA-3404
Source: Gene Ontology annotations
Aspect: biological process
Evidence codes: IEA electronic annotation

Any cellular process that results in the specification, formation or maintenance of anisotropic intracellular organization or cell growth patterns.

Genes annotated directly: acts upstream of or within, IEA (12):
- BNI1 (formin)
- BNR1 (Bnr1p)
- CAS4 (Cas4p)
- CBK1 (serine/threonine protein kinase)
- CLA4 (serine/threonine protein kinase)
- HYM1 (Hym1p)
- KIC1 (putative serine/threonine protein kinase)
- MOB2 (Mob2p)
- MYO2 (myosin 2)
- RSR1 (Ras family GTPase)
- SEC15 (Rab GTPase-binding exocyst subunit)
- SOG2 (Sog2p)

Further genes annotated to more specific terms (19):
- BUD6 (Bud6p)
- CDC11 (septin)
- INT1 (Int1p)
- AGE3 (Age3p)
- NIP100 (Nip100p)
- SEC3 (GTP-Rho binding exocyst subunit)
- CDC24 (Rho family guanine nucleotide exchange factor)
- CHT3 (Cht3p)
- CTRG_02518 (uncharacterized protein)
- CCN1 (Ccn1p)
- CRZ1 (DNA-binding transcription factor)
- SPA2 (Spa2p)
- CDC12 (septin)
- WAL1 (actin-binding protein)
- CDC42 (Rho family GTPase)
- RHO3 (Rho family GTPase)
- MYO5 (myosin 5)
- RAX2 (Rax2p)
- BUD2 (Bud2p)

Identifier: GO:0007163
Parent terms: is a cellular process
Child terms with annotated genes: establishment of cell polarity (18); maintenance of cell polarity (6); establishment or maintenance of cytoskeleton polarity (2)
